CDK10
Homo sapiens, Harmonizome dataset Kinase Library Serine Threonine Kinome Atlas

cyclin-dependent kinase 10. The protein encoded by this gene belongs to the CDK subfamily of the Ser/Thr protein kinase family. The CDK subfamily members are highly similar to the gene products of S. cerevisiae cdc28, and S. pombe cdc2, and are known to be essential for cell cycle progression. This kinase has been shown to play a role in cellular proliferation and its function is limited to cell cycle G2-M phase. Multiple transcript variants encoding different isoforms have been found for this gene. [provided by RefSeq, May 2009] (NCBI Entrez Gene Database, 8558)

Set type: kinase
Association: substrate-kinase associations from high-thorughput phosphoproteomics data
Measurement: protein phosphorylation by PSPA

Genes (100):
LBR, CROCC, KALRN, AKAP12, SMN2, ZCCHC7, CRTC1, DNM3, BOP1, SRSF1, SRSF2, SUV39H1, SON, RNPS1, KMT2B, CACNA1H, SLBP, CBARP, PERM1, PROB1, THRAP3, IQCC, ATXN2, MICALL2, ZZZ3,
TRIO, BEST3, GTF2I, CWC22, CCDC137, RBL1, RBL2, CEP170B, GRAMD1B, HPS3, MDC1, HIVEP1, CEP135, PRR14, RAB4A, NKX2-4, CDC6, REXO1, TNFRSF1A, INO80C, ARHGAP9, KCNAB2, PLEKHA4, CREBZF, FZR1,
MAP1A, RB1, MAP3K11, ZC3H13, RBMXL1, GAB1, AKIRIN2, AKIRIN1, SRRM1, SRRM2, SCAF11, UHRF1, AUTS2, RPS6KB2, DCAF1, PPP1R13L, TBKBP1, SMARCC2, UBAC1, SCNN1A, ZFP91, WDR4, PROSER3, NIPBL, PEG10,
REV3L, METTL14, TPR, DGKZ, BRME1, MAP2K1, CHD4, TACC2, MKI67, TRA2A, CRY2, NFRKB, KIF1C, MMP14, CCDC6, CCDC9, TAF4, FOXO1, KCNH2, TJAP1, UBR5, ZNF318, POLR1F, RBM8A, RBM4
